TIAL1 (TIA1 cytotoxic granule associated RNA binding protein like 1)
Homo sapiens, TFLink, small-scale evidence

Targets (1):
- PF4 (platelet factor 4): electrophoretic mobility shift assay, inferred by curator [HTRI, TRRUST]; PMID 9207209, 29087512, 22900683
